Gene set: PMC8329233-41598 2021 95122 MOESM10 ESM.xlsx-Macula - Late VS Normal-Macula Late AMD VS Normal Down-Regulated Genes Retained For Pathway Analysis
Species: Homo sapiens
Database: Enrichr library Rummagene signatures
Study: PMC8329233
Set type: gene sets mined from supplementary tables of open-access papers
Resource: https://rummagene.com/

Labelled down (1506):
SEPTIN4, DDX25, DNAJC6, CCK, KCNN2, NXPH2, RNF157, RHOXF1, ISL2, GJA10, NPHS1, SLC1A2, SYT4, LINGO2, SEMA7A, GPR151, KRT39, HYDIN, PPP1R42, ANKRD45, CACNA1B, LHX1, SCG2, GRIK1, PROX1,
COX5A, CCDC177, LHFPL3, MSTN, PCDHA6, STC2, RCOR2, DGKI, DDN, NHLH1, FABP12, SH3GL3, LRFN2, RAB15, ATP2B3, TEX14, RDH12, FBXW12, PLEKHD1, NEUROG2, KCNA5, SYT14, DNAAF3, PRSS2, CELF3,
ELFN2, HS6ST3, KCNJ14, NOTO, CACNA1S, CACNA2D4, OXTR, NRL, CRYM, LRRC73, PDK1, RGS7BP, DTX1, PHF21B, GNG13, MSI1, SLC6A5, SCN2A, SPATA4, RTN4RL1, CACNG8, CA11, EOMES, PGBD5, CACNG4,
SLC6A19, GABRR3, SPTBN4, DRD4, DSCAML1, SMPD3, CCDC148, RALGPS1, GRM8, LRRN3, PALM3, NAP1L3, TUBB4B, DOK7, KLHL34, ASCL1, MAP2, BHLHE41, LPCAT1, MAGI3, CNTNAP4, SLC3A1, ELOVL6, STRCP1, TF,
WDR72, ONECUT1, ELAVL3, DPY19L2P1, PRCD, COL2A1, PLA2G4C, JAKMIP1, GNGT1, SULT2A1, GARIN5A, SOHLH1, SRRM4, SPINK4, GPI, RGS11, ROM1, SLC7A14, GNB3, MORN5, FSCN2, FAM131B, MEIS1, MC4R, TMPRSS3,
KIF5C, SLC35F3, REEP2, HTR2C, RCAN3, GRIN3A, GRIK4, OR6B3, KREMEN2, HEPACAM, RLN2, SYNE4, VAMP2, SAMD7, DSC1, FABP7, SORCS2, CNNM4, ANKRD33, CDK5R1, DLG2, PRKAR1B, GNG3, NEFH, CELF5,
SALL1, HSD17B2, PLCH1, TAS1R3, KIFC2, MOV10L1, RHOT2, TSNAXIP1, DIRAS2, KNG1, GDF9, ATP1A3, CKMT1A, FIGLA, APOBEC2, RAB3A, AMER2, PRSS56, OR13C9, CCDC85C, ANKRD34C, CADPS, TMEM59L, FAIM2, FABP3,
MTTP, OPN1MW, CYFIP2, GRM6, ASIC3, SLC24A2, MAPK8IP3, DNAH3, TMEM151B, ADD2, PERM1, LRRC24, NEFL, MARCHF9, AGTR2, DAW1, SV2A, LRP1B, ARC, GNAZ, GREB1L, CCDC62, KCNJ16, NEFM, BEND4,
DPF1, CROCC, CAMK2B, DNAH2, CACNA1I, MLLT11, TMEM130, DDAH1, CDH9, WDR47, HCN2, FBXO15, RALGPS2, DNAI7, MSH2, AGTPBP1, SCN4B, PLCXD2, MMD2, DRC5, TAC3, CLEC4F, TRIM46, BCO2, TRIM36,
ZMYND10, SEZ6, CDS1, RAC3, ZMAT4, WDR17, SLC1A6, AP3B2, CHRM2, VTN, FAM124A, CASZ1, TTLL6, INPP5J, ASB16, PDC, VSTM2B, PRPH2, MOK, GPR162, YPEL4, ZIC4, FAM163B, DACH2, DPEP1,
GRIN2C, SYT9, PACRG, PTP4A3, LUZP2, CRMP1, FNDC7, PDE6G, GMNC, RAB25, KCNA1, GLMN, PPP3R1, PITPNM1, MAB21L1, NRTN, LRRC46, ELAVL4, NTM, TTYH1, LCN12, SEPTIN3, RHBDL1, ANK2, LIN28B,
SCN1A, CBX8, SPAG17, LYPD6B, ANO4, GPM6A, SCN2B, PKP1, NEUROD2, PPFIA4, PCP2, WDR62, ASB15, CEP192, PCYT1B, FBXL13, F12, MYO3B, KLHL1, DGKB, GNGT2, CRABP1, KIF5A, PASK, CHN2,
CD207, AKNAD1, CEND1, AANAT, FGL1, C1QL4, OR1Q1, RTN2, CNGA3, SVOP, PTH2R, GABBR2, SLC7A9, EPCAM, STYK1, TIGD4, KRT222, SYNDIG1L, DRC2, KDF1, NIPAL1, LHX4, TPD52, CHST2, PCSK4,
SPATA17, ACSL6, OPN1MW2, MAP7, OPN1MW3, WNT10A, FRMPD1, GPR179, FMN2, RAB3B, DNAH10, KCNC1, SLC4A7, SYN2, TLCD3B, PRSS1, GRK4, BSPRY, GSG1L, COL5A3, H1-8, BEAN1, CTNNA2, SNTG2, CSMD3,
ZMYND19, KCNG4, PCDHA8, ENO2, HSPA4L, GAD1, GFRA2, DNM3, FOXJ1, KCNS2, AXDND1, TNIK, OPN1SW, PRR35, LNP1, KCNJ11, FGF17, PDE6B, PRSS35, COLGALT2, LEMD1, ARHGAP44, CCDC85A, ZIC1, MEIOB,
ENTPD3, CACNA1G, RALYL, GLT1D1, POU3F3, HDAC9, CLDN3, PEX5L, TMEM179, CALB1, ZIC3, GCGR, UNC79, SLC5A7, IMPG1, MANEAL, CPNE4, GRIN2B, KCNC2, NXPH4, CHRNA2, GRIP1, LRRC31, BRINP2, SEPTIN12,
AK7, DSCAM, DPP6, NR6A1, GIPR, UCHL1, VAX2, OR2L2, ADAM11, SLC13A4, PRMT8, KIF3C, CHRNA6, STXBP5L, TUBB2B, TAT, RAB26, ESPN, MGARP, WNT8A, DRAXIN, TRHR, CRHR2, MYBPHL, CADM1,
NPAS4, PPP1R17, LRRC9, LIX1, CTXN2, OCIAD2, SCRT1, PNMA3, CABP1, ZCCHC18, CHRNB2, SLC15A2, BHLHE22, RXRG, UNC119, JPH3, OR2L3, ARG2, PPP1R1A, ARL5C, FADS6, HES5, NDST3, NELL1, LONRF2,
NRN1, OR2L13, SPIRE2, DOCK3, GALNT13, PLAAT1, SLCO5A1, PCDHA3, KIF1A, CNGB1, CDH7, CACNG5, WSCD2, WEE2, CA2, GDPD2, UNC5A, CLCNKA, G6PC2, SLC4A3, PRPH, PTPRR, SBK1, NPTX1, CBLN1,
PPP2R2B, OR2T29, TPPP, MTCL1, PCBP4, MAPT, DOC2A, CABP5, PCSK1N, KCTD7, TNR, RP1L1, ST8SIA1, GPRIN1, SALL3, CACNA1A, PDE6H, ANO2, OLFM3, MTMR7, PRSS27, TLX2, JPH4, MAP1B, TFAP2E,
NSG1, SRCIN1, NHLH2, ROGDI, ZIC2, ANK1, NEK10, ADRA1B, IL22RA1, HMX1, DPYSL5, B3GNT4, TBR1, FEZF1, SLITRK6, CDH8, SYT1, MARCHF4, SLC17A7, SYT3, CASKIN1, SLC38A1, RAB3C, GNAT1, NPY2R,
PCDH8, B4GALNT4, NKAIN1, DCLK2, LINC02210-CRHR1, IGDCC3, ALMS1, ASTN1, TMEM221, GRM5, GABRR2, ST6GAL2, AGAP1, NLRP2, APC2, MADD, SYT6, ADAM32, SCN8A, WDR31, HSF5, TFR2, PIP5KL1, PCDHA9, SYT5,
OR2T5, DNASE1L2, KCNJ3, ABCG8, PKM, STMN2, PRDM8, NRXN2, NR0B2, CEACAM16, INSM2, SANBR, BCHE, DCST2, UNC5D, PGAM2, ANKRD34A, KIF3A, GPR22, GABRA3, FGF12, MEGF10, TMEM86B, GRID2, ABCC8,
RDH8, PANX2, CNGA1, TMEM178B, OR9A2, SYT16, B3GAT2, NPY, TMEM191C, SCAPER, LIN28A, OPRK1, KCNAB3, POU4F1, OR2AG2, BARHL2, PDE6A, MPP2, CDKL5, RHCE, EFCAB12, GUCY2F, SLC17A8, HPX, CABP2,
LRRC4B, HCN1, OR2L8, HAPLN2, DPP10, CACNA1F, CERS3, PPP1R14C, ZDHHC19, CBLN2, P2RX6, IFITM10, PEG10, FSD1L, BSN, RIPPLY2, CALN1, ALDOC, SPPL2C, STXBP1, CIART, ADAM19, CCDC181, AHNAK2, RNF39,
ERC2, UGT3A1, SCG3, PLEKHB1, NLGN4X, ZNF804A, ESRRG, GPR160, ONECUT3, EFHC2, SOX3, CHD5, PIPOX, TEX38, NXPH1, KIF1B, NMNAT2, DMRTC1, NALF1, MESP2, ABCA13, GRIA3, RBFOX3, FUT9, TIGD3,
SCNN1G, PKD1L1, PLA2G4D, OR5P2, HK2, CALB2, ABCA12, CACNG3, MAGEE1, MAPK4, GRID2IP, ST6GALNAC1, SCN10A, KRT23, ADAMTS18, PKLR, LENG8, FBXL16, CLDN16, TRH, STK31, CLRN1, DDX4, AKAP9, GUCY1A2,
GABRB2, CASR, PAIP2B, GRIA1, GRIA4, TEX15, THRSP, NRCAM, SST, BSPH1, CHGA, COL22A1, DAO, GRB14, LHX9, NOL4, HTR1A, TFAP2B, PVALB, ADAM29, PRELID2, DBP, CAMK2A, CLSPN, NTN3,
NXNL1, SYN1, MAK, RHD, DOK6, KHDRBS2, OR5AC1, PPP2R2C, KLK4, DLGAP3, KCNH7, LINGO1, CAMKV, NRG4, TBX5, SCN5A, ZIC5, SLCO6A1, GABRA5, ABHD12B, NCAN, OR2AG1, CRB1, KCNV2, OR2L5,
RTN1, NT5E, SATL1, NYAP2, SOX11, SLITRK3, DNAH7, TPH2, ADCYAP1R1, EGR4, OTOG, NYAP1, SPDEF, KLHDC8A, TMEM169, STX3, GAL3ST3, SLITRK1, GJD2, CNGA4, MAP1A, GLRA2, FBXO16, MPO, CRH,
EML2, CYP27B1, CNIH2, HS3ST3B1, CLCNKB, B4GALT6, LAPTM4B, BRSK2, STX19, DRD2, OPN1LW, TAFA3, ELMOD1, BDNF, RUNDC3A, DUSP26, DCC, GRIK2, WDR93, RAP1GAP, WSCD1, POU4F2, PATE2, RAX, CDHR2,
CHRNB3, CLDN9, MAPK8IP2, NTNG2, SPC25, PKMYT1, CLSTN3, ASIC2, GRTP1, PACSIN1, VWA7, CA9, KIAA0825, PROM1, CYP2W1, ANKRD24, IMPG2, GABRA1, CPNE6, APLP1, CCDC146, DIRAS1, SKOR2, CCT6B, PLCD4,
CHRM4, GABBR1, FXYD7, HTR2A, GLB1L2, GARIN1B, TMEM163, USH2A, RABGEF1, ONECUT2, GSG1, CLHC1, SPTBN5, PTGER3, FBXO2, ELAVL2, ATP1A4, SLC1A7, GUCY2D, SHISA8, PIANP, SP7, FRMD5, GNAO1, OR2T33,
KIF21A, LHX3, RGS9BP, MYO5B, PPM1H, FRMPD4, ULK4, PCSK1, DMTN, TMEM108, QRICH2, ITPKA, ASPHD1, CTSV, CACNG7, CCSER1, SYT13, SYP, PNCK, NLGN4Y, KASH5, PAX5, PCDHAC1, KCNIP1, GNRHR,
COL6A5, PSD2, FGGY, PAQR9, NEUROD4, KCNJ9, AGRP, PIWIL1, FGF11, NGB, DBNDD1, TVP23A, HERC3, PRKAA2, SEZ6L2, HGFAC, RHO, SERPINI1, MED12L, KISS1R, TMEM74, ARR3, TMEM191B, ALPK2, TNFSF18,
SLC24A1, POU2AF1, RNF183, MISP, PLA2G4E, USH1G, TPH1, AHI1, ATCAY, NPVF, CAMKK1, OR6B2, DISP2, PAH, FSIP2, PPEF2, STRBP, PCDHA11, RNF182, RS1, PCBP3, GABRB3, TCEAL5, RNF170, NREP,
TULP1, TAFA4, EIF4E1B, ST8SIA3, NCAM1, SSTR3, GDPD5, SSTR5, SLC5A8, CPLX2, LRRC3B, SLC6A17, LEFTY1, ASPNAT, SLC13A5, HFM1, CABP4, MEGF11, ARHGAP32, TPPP3, LRRTM4, DAB1, VOPP1, VWDE, GPR137C,
FSD1, DPF3, LRRIQ1, AIPL1, CPLX4, RHBDL3, CSDC2, KBTBD11, ZCCHC12, EML6, ARID3B, USP2, PTPRD, CORO2A, PTPN5, TACR3, RAB39B, SLC6A6, C1QTNF3, SCN3B, BRINP1, CDKL2, CELF4, CDH12, CAMTA1,
ASPDH, PDE11A, TMEM145, KIF9, CUX2, TMEM151A, SPAG8, GLRA1, GPR85, MYO16, ACHE, RD3L, BAAT, CDK5R2, MPP4, GRM2, TAGLN3, AFF2, ANKRD7, KLF16, GFAP, DLL3, ATP8A2, RAP1GAP2, CTSL,
GABRR1, RIMS1, PHOSPHO1, GUCA1A, SLC22A7, CRYBA2, RBFOX1, VSTM2A, SPSB4, KLHL35, TRPM8, KCNH2, SOX2, GET1, GABRD, EML5, CERKL, MRGPRE, DNAAF1, GPR12, SLC6A1, KIF6, AGBL4, RIMKLA, CCNB3,
ENTREP2, CDH2, PPFIA2, CACNB1, RASGRF1, KIAA1549, EPHB1, PDIA2, STAC, FBLL1, ABCA7, MC5R, TSPAN7, DLG4, GPR19, AMH, GPR37, AMER3, ISLR2, PRDM13, SLC8A3, USH1C, HCN4, KCTD8, TTLL1,
SLC4A8, DHRS11, RAB11FIP4, COBL, KIRREL2, KCNK3, CKB, TMEM237, NEK5, ZNF326, MDH1B, EPN3, PPM1E, SLC8A1, OTX2, KLKB1, LDHAL6B, OSBPL6, NALF2, MAP7D2, GPLD1, RSPH1, CRX, PLCH2, ATP2B2,
CAMK4, NXNL2, GADD45G, SLC9A5, NR2E3, CNKSR2, FGF14, COL23A1, REEP6, LIN7B, PEX14, FAIM, GABRG3, LDHAL6A, KRT40, PCP4L1, FAM43B, SYT7, TTBK1, RGS9, CADM2, LRP2BP, MAEL, ARHGEF9, RCVRN,
CRHR1, KCNJ6, ESRRB, ROPN1L, CHD7, ILDR2, TUBB2A, CNTNAP2, GHRL, IL23R, TMEM132D, RSPH4A, NRXN3, GABRA2, ATP13A2, VSNL1, VWC2L, SULT4A1, CFAP57, LY6H, MARK1, VWA5B1, C1QTNF4, OPRD1, NMUR1,
AQP4, CLASP2, MKRN3, MAP6, ATP6V1G2, CCDC184, OLFM2, ATP6V0D2, FAM131C, OSBP2, ACAP3, ASIC4, WIF1, RIMS2, RIT2, ISL1, NBEA, ABCG4, HTR1F, SLC5A12, KHDC3L, VGF, PPARGC1B, RTN4R, SLC4A10,
ALOX12B, CFC1B, TMPRSS7, FIBCD1, CCDC110, OMG, GRM1, SYN3, SLC35F1, VIPR2, HS3ST5, CATSPERQ, DMRTC1B, LEKR1, SNCB, NETO1, BBS7, FGF9, GRM7, RYR2, VAMP1, BRSK1, STX1B, MLC1, PTCHD1,
LLGL2, FMN1, P2RX5, IMPDH1, SLC29A2, GLRA3, SLC6A11, ERICH5, ABAT, TH, CECR2, FEZF2, STMN4, HMGN1, DNER, ACOT7, GRAMD1B, RASGRP1, LRGUK, WNK2, HS3ST4, FBXO41, EID2B, VPREB3, CATSPER2,
GDAP1, CAMK2N2, TUB, ARHGAP33, SHD, PAX6, FSTL5, GLB1L3, CACNG2, CASQ1, NRSN1, PRRT2, PRKCZ, GNB1, SLC8A2, EPB41, NDRG4, GNB5, RUFY3, PCDHA13, HPCAL4, RHCG, ENHO, ZBBX, ANO3,
SCTR, EPHA4, KCNJ4, TRPC7, LRRC49, TRPC5, UNC13A, ARSG, VSX2, ADCY8, CORT, RD3, SYT2, NRIP3, CKMT1B, DUSP10, KCNQ3, TFAP2D, FAM184B, FAM222A, GRM3, PNMA5, LAG3, ST8SIA2, GBX2,
OR3A3, UGT3A2, AMPH, TMEM196, SHANK1, MYBL1, PCDHA5, SV2C, SMCO1, CLVS2, GAS2, OR3A1, MYT1L, CPA6, PCDHA7, SPHKAP, TEX9, CPNE9, MLF1, KIAA0319, KCNIP4, RPGRIP1, CENPV, DCX, DCST1,
FFAR1, CHRM5, TTC9B, RIBC1, FOXI3, GCK, SVOPL, NMBR, KCND2, DRD5, PTPRN, RTBDN, HSPB3, ERAS, DOC2B, ADAMTS20, SDR16C5, ELOVL2, HTR5A, ADAM23, IL1A, DNM1, CFAP263, CA10, XK,
RPH3A, PPM1J, OR2T12, OPRM1, LSAMP, MDGA2, ADCY1, IL1RAPL2, AJAP1, CCDC39, RTN4, PCDHAC2, SLC25A22, NT5M, CPLX1, BEX1, HCN3, PPP4R4, EPHA6, AIRE, L1CAM, TMEM132C, RAB6B, CPE, MYADML2,
XKR9, OR5P3, OLFM1, GRM4, CSMD1, SCAMP5, ANKRD53, SGPP2, TRIM67, VWC2, SIX6, ZFR2, ZPLD1, TMEM215, ZDHHC22, GABRG2, PRSS3, SGIP1, SRGAP3, TAS1R1, SYNGR1, KCNH6, GLS2, KCNH8, ABCD2,
CHST8, NPPB, NSF, GNAT2, RGS7, CARTPT, ARL6, MRAP, ADAM22, SYT10, RLN1, SLC39A2, NEGR1, TRIM9, SLC38A3, SRRM3, PRKCG, RIMBP2, MREG, MAST1, ARHGDIG, ACRV1, B3GAT1, IGLON5, KCNA2,
GRIN2A, KIRREL3, NLRP7, OR2AK2, UNC13C, KCNJ10, PSRC1, SHH, GKAP1, TRPV6, PAX7, DNAH17, CNTN5, CFC1, DLGAP1, LHFPL4, NEUROG1, KCTD16, PPP1R9A, APBA1, CADM3, TULP4, SLC44A5, SHC3, BEX2,
VASH1, HPCA, NDP, COL9A2, SNTG1, DLGAP2, ERICH3, RANBP2, GABRG1, SV2B, UNC80, KLHL4, VWA5B2, GRIN1, OR2T8, PPP1R1C, BLM, GRK1, CNTNAP5, KIAA1614, RP1, DPY19L2P2, FAM171A2, RASSF6, B4GALNT1,
KLC2, HTR6, LRTM2, DGKE, METTL25, DDC, DNAI1, C1QL2, SH3TC2, ST8SIA5, LIN7A, CAMSAP1, CRB2, SLC6A7, SRD5A2, SYNGR3, GREM2, RAB37, TEKT2, PAQR4, NWD2, ANKFN1, GARIN2, DNAH9, PKIA,
CYP2D7, CDH20, LRRC14B, SAG, NEUROD1, OR2T4, SLITRK2, LHFPL5, HTR4, MAGEE2, PPM1N, MAL2, COL9A1, PRSS3P2, LRRC39, SLC17A6, HOOK1, FAM149A, KCNK9, FAM167A, B3GALT1, EPHA8, ZPBP, TLCD5, RAB33A,
DPY19L2, PCLO, PCDH19, RNFT2, BTBD17, REEP1, HS6ST2, RGS8, SPOCK3, LYNX1-SLURP2, RASL10A, CYP2D6, DCLK1, KCNN1, SEZ6L, DTNBP1, STRC, VSTM5, EGF, LYNX1, ROBO2, ACTL6B, FABP6, ELFN1, EPHA10,
OTOS, KCNB2, NPPC, TCEAL3, ABCA4, SLC39A5, CCDC24, SNAP91, PPP3R2, KCNA4, DLEU7, NRG1, SH3GL2, CPNE7, FAM135B, SLC35F4, CLGN, ADGB, SLC24A4, ELOVL4, COL7A1, GUCA1ANB-GUCA1A, MTFP1, DRD1, N4BP3,
ARHGEF4, MAP4K1, B3GALT2, GUK1, GUCA1B, PRL
